# Tbx2 (T-box 2)

Organism: Mus musculus
Source: TFLink, small-scale evidence

Targets (9):
- Cdkn1a (cyclin dependent kinase inhibitor 1A): inferred by curator [TRRUST]; PMID 18025091, 23341776, 29087512
- Cdkn1b (cyclin dependent kinase inhibitor 1B): inferred by curator [TRRUST]; PMID 23341776, 29087512
- Cdkn2a (cyclin dependent kinase inhibitor 2A): inferred by curator [TRRUST]; PMID 11062467, 29087512
- Gja1 (gap junction protein, alpha 1): inferred by curator [TRRUST]; PMID 29087512, 15354864
- Gja3 (gap junction protein, alpha 3): inferred by curator [TRRUST]; PMID 29087512, 15354864
- Grem1 (gremlin 1, DAN family BMP antagonist): inferred by curator [TRRUST]; PMID 29087512, 23633963
- Mycn (Mycn proto-oncogene, bHLH transcription factor): inferred by curator [TRRUST]; PMID 29087512, 15843407
- Nppa (natriuretic peptide type A): inferred by curator [TRRUST]; PMID 29087512, 12023302
- Tyrp1 (tyrosinase-related protein 1): inferred by curator [TRRUST]; PMID 29087512, 9710594
